# positive regulation of granulocyte differentiation

Organism: Bos taurus
Source: Gene Ontology annotations
Aspect: biological process
Evidence codes: IEA electronic annotation

Any process that activates or increases the frequency, rate or extent of granulocyte differentiation.

Genes annotated directly: involved in, IEA (4):
HAX1, HCLS1, LEF1, TESC

Identifier: GO:0030854
Synonyms: up regulation of granulocyte differentiation; up-regulation of granulocyte differentiation; upregulation of granulocyte differentiation
Parent terms: is a positive regulation of myeloid leukocyte differentiation; is a regulation of granulocyte differentiation
Regulates: positively regulates granulocyte differentiation
